Mutism
Homo sapiens, Enrichr library DisGeNET

Set type: genes associated with a disease
Resource: https://www.disgenet.org

Genes (22):
- ACTB (actin beta)
- ACTG1 (actin gamma 1)
- ADAMTS2 (ADAM metallopeptidase with thrombospondin type 1 motif 2)
- ATP1A3 (ATPase Na+/K+ transporting subunit alpha 3)
- CHMP2B (charged multivesicular body protein 2B)
- CKAP2L (cytoskeleton associated protein 2L)
- CSF1R (colony stimulating factor 1 receptor)
- EHMT1 (euchromatic histone lysine methyltransferase 1)
- FGFR1 (fibroblast growth factor receptor 1)
- FTL (ferritin light chain)
- GRN (granulin precursor)
- KRAS (KRas proto-oncogene, GTPase)
- MAPT (microtubule associated protein tau)
- PLEC (plectin)
- PRDM8 (PR/SET domain 8)
- SLC19A3 (solute carrier family 19 member 3)
- SLC9A6 (solute carrier family 9 member A6)
- SMARCA2 (SWI/SNF related BAF chromatin remodeling complex subunit ATPase 2)
- SQSTM1 (sequestosome 1)
- TBK1 (TANK binding kinase 1)
- TBP (TATA-box binding protein)
- TCF4 (transcription factor 4)
